# Enterovirus D capsid protein 1D

Organism: Homo sapiens
Source: Enrichr library Virus-Host PPI P-HIPSTer 2020
Set type: human proteins that interact, or are predicted to interact, with a virus or viral protein
Resource: http://phipster.org/

Genes (21):
ARHGEF4, ATM, BRCA1, CD8A, CSNK2A1, FN1, GRB2, ICAM1, LILRB1, NPM1, SFN, SRC, STAT1, STAT3, VCAM1, YWHAB, YWHAE, YWHAG, YWHAH, YWHAQ, YWHAZ
